GO term: negative regulation of viral genome replication
Species: Canis lupus familiaris
Database: Gene Ontology annotations
Description: Any process that stops, prevents, or reduces the frequency, rate or extent of viral genome replication.
Identifier: GO:0045071
Synonyms: down regulation of viral genome replication; down-regulation of viral genome replication; downregulation of viral genome replication
Parent terms: is a regulation of viral genome replication; is a negative regulation of viral process
Regulates: negatively regulates viral genome replication
Child terms with annotated genes: negative regulation of single stranded viral RNA replication via double stranded DNA intermediate (4)
Aspect: biological process
Evidence codes: IBA biological aspect of ancestor; IEA electronic annotation

Genes annotated directly: involved in, IEA (15):
APOBEC3Z3, BANF1, FAM111A, ILF3, ISG15, MAVS, N4BP1, OASL, PLSCR1, PROX1, RSAD2, SHFL, TNF, TRIM6, ZNFX1

Genes annotated directly: involved in, IBA; IEA (18):
- A0A8I3NJ60
- A0A8I3QW15
- A0A8I3S6W3
- A0A8I3S711
- A0A8I3SC01
- ISG20 (interferon stimulated exonuclease gene 20)
- LOC119864110 (interferon-induced transmembrane protein 1-like)
- LOC119864112 (interferon-induced transmembrane protein 1-like)
- LOC119864113 (interferon-induced transmembrane protein 1-like)
- LOC119864114 (interferon-induced transmembrane protein 1-like)
- LOC475935 (interferon-induced transmembrane protein 1-like)
- LOC477518 (oligoadenylate synthetase-like 2)
- LOC483396 (interferon-induced transmembrane protein 1-like)
- LOC606890 (interferon-induced transmembrane protein 1)
- OAS1 (2'-5'-oligoadenylate synthetase 1)
- OAS2 (2'-5'-oligoadenylate synthetase 2)
- OAS3 (2'-5'-oligoadenylate synthetase 3)
- RNASEL (ribonuclease L)

Further genes annotated to more specific terms (3):
AICDA, APOBEC3Z1, INPP5K
